Organism: Rattus norvegicus
Source: Alliance of Genome Resources disease annotations
Evidence codes: IEA electronic annotation

Associated genes (1):
- Myh3 (myosin heavy chain 3): implicated via orthology, IEA based on MYH3 (Hsa)

Disease: contractures, pterygia, and spondylocarpotarsal fusion syndrome 1B
A contractures, pterygia, and spondylocarpotarsal fusion syndrome that is characterized by contractures of proximal and distal joints, pterygia involving the neck, elbows, fingers, and/or knees, and variable vertebral, carpal, and tarsal fusions and that has material basis in compound heterozygous mutation in the MYH3 gene on chromosome 17p13.
Identifier: DOID:0081322
Synonyms: Autosomal recessive multiple pterygium syndrome; contractures, pterygia, and variable skeletal fusions syndrome 1B; CPSFS1B; CPSKF1B
Parent terms: is a autosomal recessive disease; is a contractures, pterygia, and spondylocarpotarsal fusion syndrome
